Disease: primary ciliary dyskinesia 45
Species: Danio rerio
Database: Alliance of Genome Resources disease annotations
Description: A primary ciliary dyskinesia characterized by absence of inner dynein arms with some axonemal disorganization in airway epithelial cells, absence of both inner and outer dynein arms in sperm from infertile male patients, recurrent sinopulmonary infections, defective mucociliary clearance, and absence of laterality defects that has material basis in homozygous or compound heterozygous mutation in the TTC12 gene on chromosome 11q23.2.
Identifier: DOID:0111857
Synonyms: CILD45; primary ciliary dyskinesia 45 without situs inversus; TTC12-RELATED CONDITION
Parent terms: is a autosomal recessive disease; is a primary ciliary dyskinesia
Evidence codes: IEA electronic annotation

Associated genes (1):
- ttc12 (tetratricopeptide repeat domain 12): implicated via orthology, IEA based on TTC12 (Hsa)
